PCNP (Homo sapiens): relations recorded in curated interaction databases

PCNP interacts with ACOT7 (BioGRID) [PMID 35008187]; AHSA1 (BioGRID) [PMID 35831314]; ATF1 (BioGRID) [PMID 35271311]; ATG16L1 (BioGRID) [PMID 30196744]; BCL6 (BioGRID) [PMID 35008187]; BMI1 (BioGRID) [PMID 24457600]; BPNT1 (BioGRID) [PMID 35271311]; BRD4 (BioGRID) [PMID 32416067]; CAND1 (IntAct/BioGRID) [PMID 21145461]; CARD19 (BioGRID) [PMID 33961781]; CD274 (BioGRID) [PMID 32941674]; CDC42 (BioGRID) [PMID 31478661]; CFTR (IntAct) [PMID 36012204]; CHCHD6 (BioGRID) [PMID 33961781]; COPS5 (BioGRID) [PMID 31950832]; DCAF15 (BioGRID) [PMID 31452512]; DCAF17 (BioGRID) [PMID 33961781]; E2F4 (BioGRID) [PMID 35253629]; ELAVL1 (BioGRID) [PMID 19322201]; EMC2 (IntAct/BioGRID) [PMID 26496610]; ESR1 (IntAct/BioGRID) [PMID 31527615]; EZH2 (BioGRID) [PMID 27634302]; FAM107B (BioGRID) [PMID 33961781]; FBXW8 (BioGRID) [PMID 31343991]; FUS (BioGRID) [PMID 35271311].
PCNP interacts with H3C1 (BioGRID) [PMID 26527279]; H3C10 (BioGRID) [PMID 26527279]; H3C11 (BioGRID) [PMID 26527279]; H3C12 (BioGRID) [PMID 26527279]; H3C2 (BioGRID) [PMID 26527279]; H3C3 (BioGRID) [PMID 26527279]; H3C4 (BioGRID) [PMID 26527279]; H3C6 (BioGRID) [PMID 26527279]; H3C7 (BioGRID) [PMID 26527279]; H3C8 (BioGRID) [PMID 26527279]; HNF1A (BIND) [PMID 14988562]; HNF4A (BIND) [PMID 14988562]; HNRNPDL (IntAct/BioGRID) [PMID 30021884]; HNRNPH1 (BioGRID) [PMID 26760575]; HSPA1A (BioGRID) [PMID 32687490]; HSPA1B (BioGRID) [PMID 32687490]; HSPA7 (BioGRID) [PMID 32687490]; HSPA8 (BioGRID) [PMID 32687490]; HUWE1 (BioGRID) [PMID 25147182]; IMMT (BioGRID) [PMID 33961781]; KLK6 (IntAct) [PMID 32814053]; LMNA (BioGRID) [PMID 22412018]; LRRK2 (IntAct/BioGRID) [PMID 31046837]; MARCHF5 (BioGRID) [PMID 34964862]; MAX (BIND) [PMID 12808131].
PCNP interacts with MMGT1 (IntAct/BioGRID) [PMID 26496610]; MOV10 (BioGRID) [PMID 22658674]; MST1R (IntAct/BioGRID) [PMID 35384245]; MTX3 (BioGRID) [PMID 33961781]; MYC (BIND/BioGRID) [PMID 12808131, 30415952, 35013218]; MYCN (BioGRID) [PMID 35013218]; MYO1C (IntAct/BioGRID) [PMID 26496610]; NAA40 (BioGRID) [PMID 33916271]; NSD2 (BioGRID) [PMID 31248990]; NXF1 (BioGRID) [PMID 22658674]; OSTN (BioGRID) [PMID 33961781]; PAPSS2 (BioGRID) [PMID 33961781]; PHLPP1 (BioGRID) [PMID 33397691]; PML (BioGRID) [PMID 34795231]; PRMT1 (BioGRID) [PMID 34728620]; PTPN1 (IntAct/BioGRID) [PMID 26496610]; RAB11A (BioGRID) [PMID 37232246]; RAB11FIP5 (BioGRID) [PMID 31536960]; RAD18 (BioGRID) [PMID 31076518]; RAF1 (BioGRID) [PMID 36244648]; RBFOX2 (BioGRID) [PMID 34133714]; RBM17 (BioGRID) [PMID 35271311]; RBM39 (BioGRID) [PMID 35271311]; SAMM50 (BioGRID) [PMID 33961781]; SF1 (IntAct) [PMID 26420826].
PCNP interacts with SF3A1 (BioGRID) [PMID 35271311]; SF3A2 (BioGRID) [PMID 35271311]; SF3B1 (BioGRID) [PMID 35271311]; SF3B6 (BioGRID) [PMID 35271311]; SNCA (BioGRID) [PMID 36634849]; SNRPB (BioGRID) [PMID 35271311]; SNRPB2 (BioGRID) [PMID 35271311]; SNRPD2 (BioGRID) [PMID 35271311]; SNRPF (BioGRID) [PMID 35271311]; STAU1 (BioGRID) [PMID 36232890]; TAF1 (BIND) [PMID 12808131]; TERF2IP (IntAct/BioGRID) [PMID 21044950]; TIPARP (BioGRID) [PMID 35439318]; TNIP1 (BioGRID) [PMID 36898370]; TRIM67 (BioGRID) [PMID 36215168]; UHRF2 (BioGRID/HPRD) [PMID 12176013, 14741369, 27114453]; USP11 (IntAct/BioGRID) [PMID 26496610]; XRCC3 (IntAct/BioGRID) [PMID 26496610]; XRCC6 (BioGRID) [PMID 30585729]; ZRANB1 (BioGRID) [PMID 35944360].